Kinase: CSK (C-terminal Src kinase)
Organism: Homo sapiens
Source: KEA3, BioGRID 2021 library
Content: binding partners from BioGRID

Interacting proteins (803):
CEP152, NAGPA, ITFG1, ALKBH3, LRRK2, TRIM36, BCAT2, MCM8, DYNLT2, FHL2, ARV1, PIAS1, ZNF461, TCTN3, ELAVL1, HSPH1, CDK11A, RALB, RALGPS2, IL21, YWHAH, RAD9B, DAG1, FBXO7, CCDC7,
CTDSPL, FETUB, DCAF17, BBS5, PPIL6, CXCL10, ABCB5, CPN2, PROCA1, CHMP4C, SLC9A8, CD3E, SLC27A2, GLG1, DLAT, GRIK1, PKD1, KDM5B, HORMAD2, YWHAB, ARFIP2, SLITRK3, UBE2I, CYP2J2, MSH3,
POC5, BBS2, ELMO1, CD300LF, NPC1, TSPAN6, NME7, TARBP1, TRIM69, TSC22D2, SUFU, KCNH5, PRKAA2, KIAA1143, ALPK2, WDR31, XRRA1, PHACTR4, CDC45, LAMB3, AKR1C3, PAK2, HSPA9, LRRC42, ETFBKMT,
HIVEP1, VPS13B, AMPD3, CYP24A1, PANK2, MCOLN3, FABP12, HHATL, TPM3, STAM, FGD6, EXD2, ZNF200, SLC22A25, PPP2R5A, CTSE, FAP, CACNG1, UPRT, ADCYAP1R1, CUL5, UBE2B, SNW1, ZHX3, PLCZ1,
PALMD, TMEM108, ADGRL4, LRRD1, POLB, HSPB1, BKGD, PSMD9, PAM, AP4E1, NDUFV2, NRDC, GRIN1, EPHB2, RECQL, RNF121, YWHAQ, CHN1, C12orf75, WLS, STX6, TLL2, GCC2, TMEM87A, ANKRD40,
SEMA6A, CIC, HADHB, MSH4, YWHAG, MCHR2, PDPK1, PIK3C2A, RBL2, METAP1D, DDHD2, AFF2, PP2D1, KLHL8, RAB3GAP2, GABRA2, PDZD9, C1orf21, CSTPP1, H2AC12, DISC1, ACAD8, SYCE1L, HYDIN, IFI16,
HSP90AB1, CASP5, IL17RD, TMCO5A, CNTRL, CMYA5, GNB4, SULT1B1, ANKHD1, NTAQ1, SLC35D4, MYH1, PDK2, PIAS3, BICC1, DPM2, SLC38A1, CAD, ADAMTS18, TM4SF1, REEP3, RAP1GDS1, HSPA1A, IL36R, NUDT12,
LCK, DNAAF1, TNRC6B, PAK1, EEF1AKMT1, PFKFB2, MTM1, ARF5, SLC3A2, NEBL, TMEM184C, CMTM3, SGIP1, SLC35G2, RASA1, MID2, TBX19, HCN1, CYTH3, OPALIN, ZDHHC4, TNFAIP3, PCOLCE2, DSPP, GPR160,
CTNNA1, DGKE, ATAD2, FGF8, PXDC1, PLEKHD1, SUMO3, GRIA1, PIAS4, CCDC90B, DDX60, CXorf58, FGF1, GLT8D2, FYTTD1, JAK2, COLEC10, TMX4, MASP1, FBXW12, GOLGA4, FGB, AXDND1, IL13RA1, SLC30A7,
HGF, PIGF, TEAD2, RDX, ERGIC2, SHC3, DQX1, ZNF175, SAMD7, DNASE1L2, CLPX, GOLT1A, TRPC4AP, TRIP11, GAS2, TTBK2, TET3, FBXL2, TLCD5, PADI2, SLC22A2, BAZ2B, ANKRD28, PLD1, CDC14A,
PXDNL, MTMR2, PRKAG1, APLNR, MIA2, CPEB2, CDH19, ABRACL, ATP11B, ANKRD13A, KBTBD4, MINPP1, TMEM116, ARRB2, ZNF224, UBQLN1, ATP1A4, NUP58, PDE8A, TM2D3, NOL4, IQUB, VPS50, UGP2, ZNF229,
SLC7A13, AKAP7, CC2D2B, CLMP, MANSC4, ADAM10, ZNF212, SHF, SOAT2, LUZP2, ZMYM2, GAS2L2, GRN, ATP8B1, HOGA1, HSF2, ACCSL, RPE65, BCL2L11, LRCH3, ELAVL4, CATSPER2, SLC25A16, IGSF6, LRRC59,
RBM20, SLC25A21, SLC25A13, RGS16, ATP5MC1, CD80, AEBP2, PLBD1, SEC22A, SPACDR, PXN, TEDDM1, DGKH, IGF1R, TMTC1, METTL6, PCDH18, ETFA, NDFIP1, VCP, KYAT3, PLXDC1, CEP41, PKLR, PRAG1,
ACOXL, ZC3HAV1, NUDT13, CDC37, POU1F1, MMADHC, IBTK, PTK2, GRB2, SLC35B4, TMX3, PLEKHA4, XKRX, C2orf78, LBP, CSNK2A2, FBXO8, RALGAPA2, IFT74, ALDH6A1, ZAP70, EAF2, CHD2, GBE1, STARD9,
TTC3, MMP1, PAH, ANGPTL3, DLG1, MCOLN2, PRDX6, TMSB10, SPAG1, PLPP5, CNTN6, RAG2, SYCP1, IRX2, ERBB2, FRK, LY6G5B, NCOA1, SLC52A3, HSCB, SLC41A2, HSPA6, SLC26A2, HSP90AB2P, SLC8A1,
CFI, PAG1, GRIA4, SCNN1G, MRS2, INSL3, KLRF1, CFTR, FLG, TLE1, ACER3, YWHAZ, POLN, ANO5, SLCO1B1, MINDY3, SHOC1, CCDC172, APOBEC3A, MAPK8, FBXO3, DAO, PTPN12, VRK2, CARMIL3,
TIGD2, ILK, HTR3D, FYN, SDC3, ZNF214, AFMID, OGN, ARHGAP10, SAMD9L, SLC2A2, CNGB1, CAV1, TMEM161A, CA11, FAM216B, YWHAE, ELOVL3, SLC30A5, RPS6KA2, IDE, GRHL2, CTSH, HSPA4, RGS7,
TIGD6, ATF6, DRC4, LMLN, DSE, IFT43, STIP1, CARHSP1, EGR2, CAMK1, INSR, UBASH3B, GFRA3, SHC1, CYRIA, NPAS2, GRSF1, ARRB1, RAB21, GABRA4, ZNF776, TUBA1B, MELTF, MAMDC4, CLECL1,
TMEM106B, COMMD1, PNMA8A, KCTD3, KHDRBS1, ST6GALNAC2, SCLT1, UBL7, CASP6, ERN2, BTN3A2, ERMAP, VKORC1, GIPC2, RGSL1, RALGPS1, ARL14, DLG2, H2BC26, CEP126, SEMA3D, REG3A, MAP2K2, ATAD3C, PAN2,
TOMM20L, SRC, HECW2, GPR107, CTSO, TDRD10, ERLEC1, SIT1, HSPA5, TMEM64, INA, SPATA6, CBL, MRPS9, HRH2, ARHGAP26, TNS2, GMNC, PDE10A, FBXO16, DCPH1, SPATA22, EVI5, TGFB1I1, COL25A1,
STXBP5L, RNF130, CEP78, MATK, CACUL1, EHMT2, MAGIX, GATA3, MAPKAPK5, GTF2A1L, CSK, SNX24, FBXO4, CKAP2L, PPP2R1B, PLS3, BCAP31, SLC25A12, HMMR, SLC31A2, LRRC1, FHIP2A, PLEKHG4, TAFA2, DENND4C,
FSD2, C5, CCDC6, XYLB, CRYGS, CHIA, ATP6V0A1, VWA3A, PYGO1, PDCD6, ORAI1, LAMA2, ATP1A1, ZNF566, IRX5, TAPT1, SLC6A3, NME8, MICU1, ABCG2, PIBF1, SOAT1, AVL9, TDP1, COX19,
FAM20C, PHF20L1, PTBP2, ZNF713, POU2F1, CLEC1A, SUGP2, UBR7, TRPC6, HMGA2, ERBB3, SYNE3, FUZ, RASSF6, CRYZ, KANK4, UBXN7, ODC1, G3BP1, FXYD2, PECAM1, USP6NL, ITLN2, CCDC30, TP63,
TC2N, PTPN22, PLD5, ENTPD7, SNX16, JUN, ADK, SCIN, STEEP1, RBAK, HSPA7, NPPC, OSTN, ICA1L, ZNF415, PTH, SLC25A3, GAB1, PDZRN3, NPHP3, VPS26B, DCK, MCM2, LDLR, TNK2,
R3HDM1, CHIC2, ARHGEF12, FANCL, IGSF10, ARRDC1, SEMA3E, DCP1B, DPP7, NCR2, CETN2, HSPA8, MTRF1, TRAF5, RSRC2, APOBEC1, CHRNA1, ZNF165, CLIC4, ZSWIM2, THBS3, ZC3H14, ATXN1L, TOR2A, ZNF451,
CEP290, BPIFA3, GNPAT, ABITRAM, PRELID2, EGFR, GATAD1, HOOK1, XPO4, TBC1D5, SSX2IP, CD3D, TNIP3, TCF4, SYT14, PALM2AKAP2, ATG16L1, TJP2, IVNS1ABP, ZNF607, ZNF639, GARIN2, DHX29, IAPP, PSMD14,
HNRNPUL2, NEK5, ARMC1, TERF1, ILKAP, PI4K2A, SCG3, LIPI, AKT1, PPP2R5B, RGS8, EPB41L4A, HERC6, SCN9A, UTS2, TOM1L1, KDM6A, PYROXD2, CASQ1, DAB2, TMEM233, CFAP68, STOM, C1orf185, LIMS1,
ELMOD3, GEN1, SNX2, AHSG, SERPINB7, ERBIN, CD247, CAPN3, KCNT2, EPYC, TMEM248, NOA1, SEC61A2, TRMT11, LEPROT, CAPN2, EIF4E, XPNPEP3, TCEANC, ADAM28, TMEM87B, TNS3, ID3, RBMS1, MLLT11,
RNF125, THBS1, MMP8, HCRTR1, AMOT, IFI27, CAST, PKHD1L1, ETV5, TTC13, EFCAB7, CCDC169, RABGAP1L, USP7, ITPRID1, ANO10, MTF2, UBXN1, GNPNAT1, RNF144A, TNS1, MFN1, FASN, NUMB, FNDC3B,
SNX10, CLOCK, HRG, SARDH, MAGED2, GXYLT1, VPS33B, TMEM14B, ZIM3, SLIRP, NLRP9, PPP1R14C, GOLPH3L, AOC1, ZMYND15, TJP1, PUS10, RXFP1, ARHGDIA, KTN1, PTPN21, IST1, SYNC, DENND5B, NDUFA6,
RANBP10, C9orf43, KRT20, VTI1B, PRRX2, FCHSD2, AKT2, RO60, NEK7, PLCB4, PTPRZ1, ATP11C, THAP2, DRAM2, LYPD6B, EFR3B, TBC1D12, PPIB, BAG5, DOK2, ZNF225, HNRNPK, TUT4, NOSTRIN, MPZ,
LGR5, DENND2B, CYLD, STX3, SUN3, TBXA2R, PPP1R36, SYPL1, MS4A10, SLC25A5, RNF145, GCNT4, SPDEF, IFT52, HSP90AA1, NAF1, DZANK1, DNAJA1, CHRNB3, ERI2, ZNF510, COL11A1, GPRC5B, STK33, IL6,
SRCIN1, SWT1, CCDC83
